# Macular corneal dystrophy

Organism: Homo sapiens
Source: Orphanet rare diseases and associated genes

Macular corneal dystrophy (MCD) is a rare, severe form of stromal corneal dystrophy characterized by bilateral ill-defined cloudy regions within a hazy stroma, and eventually severe visual impairment.

Associated genes (1):
- CHST6 (carbohydrate sulfotransferase 6): disease-causing germline mutation(s) (loss of function), PMID:11017086 PMID:19365571

Identifier: ORPHA:98969
Parent terms: is a Stromal corneal dystrophy
